Disease: Knobloch syndrome 2
Species: Homo sapiens
Database: GenCC gene-disease validity submissions
Identifier: MONDO:0100119

Genes (1):
- PAK2 (p21 (RAC1) activated kinase 2): moderate (autosomal dominant, Ambry Genetics); limited (unknown, Labcorp Genetics (formerly Invitae)) PMID:15918153 PMID:20832509; strong (autosomal dominant, PanelApp Australia) PMID:33693784 PMID:38712026
